Organism: Homo sapiens
Source: Alliance of Genome Resources disease annotations
Evidence codes: IDA direct assay; IEA electronic annotation; IEP expression pattern

Associated genes (39):
- ADA (adenosine deaminase): marker, IEP PMID:20029210
- AGT (angiotensinogen): implicated via orthology, IEA based on Agt (Rno)
- ANGPT1 (angiopoietin 1): marker via orthology, IEA based on Angpt1 (Rno)
- ANGPT2 (angiopoietin 2): marker via orthology, IEA based on Angpt2 (Rno)
- BAD (BCL2 associated agonist of cell death): implicated via orthology, IEA based on Bad (Rno)
- BCL2 (BCL2 apoptosis regulator): implicated via orthology, IEA based on Bcl2 (Rno)
- BCL2L1 (BCL2 like 1): implicated via orthology, IEA based on Bcl2l1 (Rno)
- CASP3 (caspase 3): marker via orthology, IEA based on Casp3 (Rno)
- CAT (catalase): marker via orthology, IEA based on Cat (Rno)
- CBLIF (cobalamin binding intrinsic factor): marker, IEP PMID:26485402
- CFTR (CF transmembrane conductance regulator): implicated via orthology, IEA based on Cftr (Rno)
- COL18A1 (collagen type XVIII alpha 1 chain): marker via orthology, IEA based on Col18a1 (Rno)
- F13A1 (coagulation factor XIII A chain): marker via orthology, IEA based on F13a1 (Rno)
- FAS (Fas cell surface death receptor): marker via orthology, IEA based on Fas (Rno)
- FASLG (Fas ligand): marker via orthology, IEA based on Faslg (Rno)
- FGF2 (fibroblast growth factor 2): implicated, IDA PMID:9127818
- FOS (Fos proto-oncogene, AP-1 transcription factor subunit): implicated via orthology, IEA based on Fos (Rno)
- FOXO4 (forkhead box O4): marker via orthology, IEA based on Foxo4 (Rno)
- HRH3 (histamine receptor H3): implicated via orthology, IEA based on Hrh3 (Rno)
- IDUA (alpha-L-iduronidase): marker via orthology, IEA based on Idua (Rno)
- IL25 (interleukin 25): marker via orthology, IEA based on Il25 (Rno)
- MAPK1 (mitogen-activated protein kinase 1): implicated via orthology, IEA based on Mapk1 (Rno)
- MAPK3 (mitogen-activated protein kinase 3): implicated via orthology, IEA based on Mapk3 (Rno)
- MMP13 (matrix metallopeptidase 13): marker via orthology, IEA based on Mmp13 (Rno)
- MMP2 (matrix metallopeptidase 2): marker via orthology, IEA based on Mmp2 (Rno)
- MMP3 (matrix metallopeptidase 3): marker via orthology, IEA based on Mmp3 (Rno)
- MMP9 (matrix metallopeptidase 9): marker via orthology, IEA based on Mmp9 (Rno)
- MUC5AC (mucin 5AC, oligomeric mucus/gel-forming): marker via orthology, IEA based on Muc5ac (Rno)
- MUC6 (mucin 6, oligomeric mucus/gel-forming (gene/pseudogene)): implicated via orthology, IEA based on Muc6 (Rno)
- NOS3 (nitric oxide synthase 3): marker via orthology, IEA based on Nos3 (Rno)
- OXT (oxytocin/neurophysin I prepropeptide): implicated via orthology, IEA based on Oxt (Rno)
- OXTR (oxytocin receptor): implicated via orthology, IEA based on Oxtr (Rno)
- PTGER1 (prostaglandin E receptor 1): implicated via orthology, IEA based on Ptger1 (Rno)
- PTGS2 (prostaglandin-endoperoxide synthase 2): implicated via orthology, IEA based on Ptgs2 (Rno)
- SST (somatostatin): marker via orthology, IEA based on Sst (Rno)
- TEK (TEK receptor tyrosine kinase): marker via orthology, IEA based on Tek (Rno)
- TFF1 (trefoil factor 1): marker via orthology, IEA based on Tff1 (Rno)
- TIMP1 (TIMP metallopeptidase inhibitor 1): marker via orthology, IEA based on Timp1 (Rno)
- TRPV1 (transient receptor potential cation channel subfamily V member 1): implicated via orthology, IEA based on Trpv1 (Rno)

Disease: gastric ulcer
Ulceration of the GASTRIC MUCOSA due to contact with GASTRIC JUICE. It is often associated with HELICOBACTER PYLORI infection or consumption of nonsteroidal anti-inflammatory drugs (NSAIDS).
Identifier: DOID:10808
Synonyms: acute gastric ulcer with haemorrhage and perforation; acute gastric ulcer with hemorrhage and obstruction; acute gastric ulcer with hemorrhage and perforation; acute gastric ulcer with hemorrhage and perforation, with obstruction; acute gastric ulcer with hemorrhage and perforation, without mention of obstruction; acute gastric ulcer with hemorrhage AND with perforation but without obstruction
Parent terms: is a peptic ulcer disease
